Relations of Homo sapiens OCRL in MSigDB transcription factor motif sets, through Pathway Commons

OCRL has its expression controlled by HLF; HNF4A; MYB; PDX1.